Peripheral Nervous System Neoplasms
Homo sapiens, DisGeNET, all sources

UMLS: C0031118
Class: Neoplastic Process

Score below 0.1, mostly text-mined (7):
NF1, EGFR, EPO, FABP7, HGF, MAP2K7, SST
